microRNA set: GO0010830 regulation of myotube differentiation
Species: Homo sapiens
Database: miEAA, miRWalk GO mature

microRNAs (8):
hsa-miR-124-3p, hsa-miR-335-5p, hsa-miR-26b-5p, hsa-miR-128-3p, hsa-miR-32-5p, hsa-miR-320a-3p, hsa-let-7a-5p, hsa-miR-28-5p
